Compound: CIA-1(Free base)
Species: Homo sapiens
Database: Probes & Drugs

Targets (5):
- GALR3 (galanin receptor 3): cellular pActivity 6.37
- FBXO3 (F-box protein 3): biochemical pActivity 5.0
- CAWG_05553: cellular pActivity 5.79
- RORC (RAR related orphan receptor C): biochemical pActivity 6.95
- NR2F2 (nuclear receptor subfamily 2 group F member 2): cellular pActivity 5.66
